Factor: Tsc22d3 (TSC22 domain family, member 3)
Species: Mus musculus
Database: ChIP-Atlas target genes
Method: ChIP-seq peaks within 1 kb of the transcription start site, averaged over public experiments; at most 1,000 genes are listed

Genes ranked by mean peak score (27):
- Asmt (acetylserotonin O-methyltransferase)
- Sspn (sarcospan)
- Pde8a (phosphodiesterase 8A)
- Tbcb (tubulin folding cofactor B)
- Polr2i (polymerase (RNA) II (DNA directed) polypeptide I)
- Tbc1d12 (TBC1D12: TBC1 domain family, member 12)
- Rrbp1 (ribosome binding protein 1)
- Bmp8a (bone morphogenetic protein 8a)
- Tmed2 (transmembrane p24 trafficking protein 2)
- Rap2b (RAP2B, member of RAS oncogene family)
- Thap11 (THAP domain containing 11)
- Ctnna3 (catenin alpha 3)
- Sbf2 (SET binding factor 2)
- Nop14 (NOP14 nucleolar protein)
- Grk4 (G protein-coupled receptor kinase 4)
- Dux (double homeobox)
- Pear1 (platelet endothelial aggregation receptor 1)
- Parp12 (poly (ADP-ribose) polymerase family, member 12)
- Boll (boule homolog, RNA binding protein)
- H3c7 (H3 clustered histone 7)
- H3c15 (H3 clustered histone 15)
- H3c14 (H3 clustered histone 14)
- H2ac19 (H2A clustered histone 19)
- H2ac18 (H2A clustered histone 18)
- Pip4p1 (phosphatidylinositol-4,5-bisphosphate 4-phosphatase 1)
- Sfmbt1 (Scm-like with four mbt domains 1)
- Spata31e2 (spermatogenesis associated 31 subfamily E member 2)
